Organism: Homo sapiens
Source: miEAA, GO Annotations indirect mature

microRNAs (450):
hsa-let-7b-5p, hsa-miR-1-3p, hsa-miR-100-5p, hsa-miR-106a-5p, hsa-miR-106b-5p, hsa-miR-10a-5p, hsa-miR-10b-5p, hsa-miR-1184, hsa-miR-1185-1-3p, hsa-miR-1185-2-3p, hsa-miR-1224-3p, hsa-miR-1233-5p, hsa-miR-1234-3p, hsa-miR-124-3p, hsa-miR-1249-5p, hsa-miR-1252-5p, hsa-miR-125a-5p, hsa-miR-1260b, hsa-miR-127-3p, hsa-miR-1273h-5p, hsa-miR-1275, hsa-miR-1277-5p, hsa-miR-1278, hsa-miR-1285-3p, hsa-miR-129-5p,
hsa-miR-1292-3p, hsa-miR-1301-3p, hsa-miR-130a-3p, hsa-miR-130b-3p, hsa-miR-1321, hsa-miR-1343-3p, hsa-miR-1343-5p, hsa-miR-138-5p, hsa-miR-140-3p, hsa-miR-140-5p, hsa-miR-142-3p, hsa-miR-145-5p, hsa-miR-146a-5p, hsa-miR-146b-5p, hsa-miR-147a, hsa-miR-149-3p, hsa-miR-150-5p, hsa-miR-155-3p, hsa-miR-155-5p, hsa-miR-16-2-3p, hsa-miR-16-5p, hsa-miR-17-5p, hsa-miR-1827, hsa-miR-185-3p, hsa-miR-185-5p,
hsa-miR-186-3p, hsa-miR-188-3p, hsa-miR-18a-5p, hsa-miR-18b-3p, hsa-miR-18b-5p, hsa-miR-1908-5p, hsa-miR-190a-3p, hsa-miR-1910-3p, hsa-miR-1910-5p, hsa-miR-192-5p, hsa-miR-193b-3p, hsa-miR-194-3p, hsa-miR-195-3p, hsa-miR-19a-3p, hsa-miR-19a-5p, hsa-miR-19b-1-5p, hsa-miR-19b-2-5p, hsa-miR-19b-3p, hsa-miR-203a-3p, hsa-miR-203a-5p, hsa-miR-205-3p, hsa-miR-205-5p, hsa-miR-2052, hsa-miR-206, hsa-miR-20a-5p,
hsa-miR-20b-5p, hsa-miR-2110, hsa-miR-2114-5p, hsa-miR-2115-3p, hsa-miR-215-5p, hsa-miR-218-5p, hsa-miR-22-3p, hsa-miR-221-3p, hsa-miR-222-3p, hsa-miR-223-5p, hsa-miR-2355-5p, hsa-miR-2467-3p, hsa-miR-25-3p, hsa-miR-2682-5p, hsa-miR-26a-5p, hsa-miR-26b-3p, hsa-miR-27a-3p, hsa-miR-27a-5p, hsa-miR-2861, hsa-miR-297, hsa-miR-29a-3p, hsa-miR-29b-3p, hsa-miR-301a-3p, hsa-miR-301b-3p, hsa-miR-302a-3p,
hsa-miR-302b-3p, hsa-miR-302c-3p, hsa-miR-302d-3p, hsa-miR-302e, hsa-miR-3074-3p, hsa-miR-30a-5p, hsa-miR-30b-3p, hsa-miR-30c-1-3p, hsa-miR-30c-2-3p, hsa-miR-31-5p, hsa-miR-3121-5p, hsa-miR-3124-3p, hsa-miR-3126-3p, hsa-miR-3146, hsa-miR-3148, hsa-miR-3149, hsa-miR-3150a-3p, hsa-miR-3153, hsa-miR-3157-3p, hsa-miR-3160-3p, hsa-miR-3160-5p, hsa-miR-3175, hsa-miR-3176, hsa-miR-3185, hsa-miR-3187-5p,
hsa-miR-3190-5p, hsa-miR-3192-5p, hsa-miR-32-5p, hsa-miR-3202, hsa-miR-320a-3p, hsa-miR-323a-3p, hsa-miR-324-5p, hsa-miR-326, hsa-miR-328-3p, hsa-miR-329-3p, hsa-miR-330-3p, hsa-miR-330-5p, hsa-miR-335-3p, hsa-miR-335-5p, hsa-miR-34a-5p, hsa-miR-34b-5p, hsa-miR-361-5p, hsa-miR-3612, hsa-miR-3613-3p, hsa-miR-362-3p, hsa-miR-3622a-3p, hsa-miR-3622b-3p, hsa-miR-363-3p, hsa-miR-3658, hsa-miR-365a-3p,
hsa-miR-3661, hsa-miR-3664-5p, hsa-miR-3666, hsa-miR-3667-3p, hsa-miR-3668, hsa-miR-367-3p, hsa-miR-3685, hsa-miR-3689a-3p, hsa-miR-3689b-3p, hsa-miR-3689c, hsa-miR-3689d, hsa-miR-3714, hsa-miR-371b-5p, hsa-miR-372-3p, hsa-miR-373-3p, hsa-miR-373-5p, hsa-miR-377-3p, hsa-miR-377-5p, hsa-miR-378g, hsa-miR-381-3p, hsa-miR-383-5p, hsa-miR-384, hsa-miR-3914, hsa-miR-3922-3p, hsa-miR-3924,
hsa-miR-3925-3p, hsa-miR-3926, hsa-miR-3934-5p, hsa-miR-3941, hsa-miR-3973, hsa-miR-423-3p, hsa-miR-423-5p, hsa-miR-4252, hsa-miR-4254, hsa-miR-4257, hsa-miR-4264, hsa-miR-4271, hsa-miR-4282, hsa-miR-4290, hsa-miR-4292, hsa-miR-4295, hsa-miR-4307, hsa-miR-4312, hsa-miR-4329, hsa-miR-4422, hsa-miR-4433a-3p, hsa-miR-4433a-5p, hsa-miR-4433b-5p, hsa-miR-4435, hsa-miR-4436a,
hsa-miR-4438, hsa-miR-4443, hsa-miR-4468, hsa-miR-4476, hsa-miR-4477a, hsa-miR-4486, hsa-miR-4487, hsa-miR-4490, hsa-miR-449b-3p, hsa-miR-449c-3p, hsa-miR-449c-5p, hsa-miR-4510, hsa-miR-4524a-3p, hsa-miR-4524b-3p, hsa-miR-4525, hsa-miR-4528, hsa-miR-4530, hsa-miR-4533, hsa-miR-454-3p, hsa-miR-455-3p, hsa-miR-4635, hsa-miR-4643, hsa-miR-4644, hsa-miR-466, hsa-miR-4660,
hsa-miR-4665-5p, hsa-miR-4667-5p, hsa-miR-4668-3p, hsa-miR-4668-5p, hsa-miR-4671-3p, hsa-miR-4682, hsa-miR-4691-3p, hsa-miR-4693-3p, hsa-miR-4696, hsa-miR-4700-5p, hsa-miR-4709-3p, hsa-miR-4714-5p, hsa-miR-4723-5p, hsa-miR-4725-3p, hsa-miR-4728-5p, hsa-miR-4731-5p, hsa-miR-4739, hsa-miR-4747-5p, hsa-miR-4756-5p, hsa-miR-4768-3p, hsa-miR-4772-5p, hsa-miR-4777-3p, hsa-miR-4778-3p, hsa-miR-4786-5p, hsa-miR-4789-3p,
hsa-miR-4789-5p, hsa-miR-4797-3p, hsa-miR-484, hsa-miR-488-5p, hsa-miR-490-3p, hsa-miR-491-5p, hsa-miR-5000-3p, hsa-miR-5010-3p, hsa-miR-5010-5p, hsa-miR-5011-5p, hsa-miR-504-5p, hsa-miR-5047, hsa-miR-5089-5p, hsa-miR-511-3p, hsa-miR-511-5p, hsa-miR-512-3p, hsa-miR-513b-3p, hsa-miR-514a-5p, hsa-miR-515-5p, hsa-miR-5189-5p, hsa-miR-5193, hsa-miR-5196-5p, hsa-miR-519a-3p, hsa-miR-519b-3p, hsa-miR-519c-3p,
hsa-miR-519d-3p, hsa-miR-519e-5p, hsa-miR-520a-3p, hsa-miR-520b-3p, hsa-miR-520c-3p, hsa-miR-520d-3p, hsa-miR-520e-3p, hsa-miR-520g-3p, hsa-miR-520h, hsa-miR-526b-3p, hsa-miR-544b, hsa-miR-548aa, hsa-miR-548ac, hsa-miR-548ae-3p, hsa-miR-548ah-3p, hsa-miR-548aj-3p, hsa-miR-548am-3p, hsa-miR-548ap-3p, hsa-miR-548aq-3p, hsa-miR-548as-3p, hsa-miR-548at-3p, hsa-miR-548at-5p, hsa-miR-548au-3p, hsa-miR-548ay-3p, hsa-miR-548bb-3p,
hsa-miR-548c-3p, hsa-miR-548d-3p, hsa-miR-548e-5p, hsa-miR-548h-3p, hsa-miR-548j-3p, hsa-miR-548s, hsa-miR-548t-3p, hsa-miR-548x-3p, hsa-miR-548z, hsa-miR-552-3p, hsa-miR-558, hsa-miR-5580-3p, hsa-miR-5582-3p, hsa-miR-5586-3p, hsa-miR-5589-3p, hsa-miR-5589-5p, hsa-miR-567, hsa-miR-5692a, hsa-miR-5698, hsa-miR-582-3p, hsa-miR-589-3p, hsa-miR-591, hsa-miR-603, hsa-miR-605-3p, hsa-miR-607,
hsa-miR-6073, hsa-miR-6086, hsa-miR-612, hsa-miR-6127, hsa-miR-6129, hsa-miR-613, hsa-miR-6130, hsa-miR-6133, hsa-miR-6134, hsa-miR-615-3p, hsa-miR-616-5p, hsa-miR-619-3p, hsa-miR-619-5p, hsa-miR-625-5p, hsa-miR-631, hsa-miR-633, hsa-miR-634, hsa-miR-637, hsa-miR-6499-3p, hsa-miR-650, hsa-miR-6502-3p, hsa-miR-6504-3p, hsa-miR-6506-5p, hsa-miR-6507-5p, hsa-miR-651-3p,
hsa-miR-6510-5p, hsa-miR-6511a-5p, hsa-miR-6515-5p, hsa-miR-6516-5p, hsa-miR-660-3p, hsa-miR-663a, hsa-miR-6716-5p, hsa-miR-6726-3p, hsa-miR-6731-5p, hsa-miR-6733-5p, hsa-miR-6734-3p, hsa-miR-6739-5p, hsa-miR-675-3p, hsa-miR-6757-3p, hsa-miR-6760-5p, hsa-miR-6763-5p, hsa-miR-6765-3p, hsa-miR-6778-3p, hsa-miR-6778-5p, hsa-miR-6779-5p, hsa-miR-6780a-5p, hsa-miR-6780b-5p, hsa-miR-6783-3p, hsa-miR-6783-5p, hsa-miR-6785-5p,
hsa-miR-6786-3p, hsa-miR-6787-5p, hsa-miR-6788-5p, hsa-miR-6791-5p, hsa-miR-6797-5p, hsa-miR-6799-5p, hsa-miR-6807-5p, hsa-miR-6808-5p, hsa-miR-6809-3p, hsa-miR-6815-5p, hsa-miR-6818-5p, hsa-miR-6825-5p, hsa-miR-6829-5p, hsa-miR-6834-3p, hsa-miR-6835-3p, hsa-miR-6846-5p, hsa-miR-6848-5p, hsa-miR-6849-3p, hsa-miR-6851-5p, hsa-miR-6852-5p, hsa-miR-6860, hsa-miR-6865-5p, hsa-miR-6867-5p, hsa-miR-6868-3p, hsa-miR-6870-5p,
hsa-miR-6871-5p, hsa-miR-6872-3p, hsa-miR-6873-5p, hsa-miR-6876-5p, hsa-miR-6878-5p, hsa-miR-6883-3p, hsa-miR-6883-5p, hsa-miR-6893-5p, hsa-miR-6894-5p, hsa-miR-7106-5p, hsa-miR-7107-5p, hsa-miR-7111-5p, hsa-miR-7151-3p, hsa-miR-7153-5p, hsa-miR-7154-3p, hsa-miR-7155-5p, hsa-miR-7162-3p, hsa-miR-744-5p, hsa-miR-7515, hsa-miR-765, hsa-miR-766-3p, hsa-miR-766-5p, hsa-miR-769-5p, hsa-miR-7847-3p, hsa-miR-7851-3p,
hsa-miR-7852-3p, hsa-miR-7855-5p, hsa-miR-802, hsa-miR-8064, hsa-miR-8066, hsa-miR-8068, hsa-miR-8077, hsa-miR-8085, hsa-miR-8086, hsa-miR-8089, hsa-miR-8485, hsa-miR-873-5p, hsa-miR-874-3p, hsa-miR-892c-5p, hsa-miR-9-5p, hsa-miR-922, hsa-miR-92a-2-5p, hsa-miR-92a-3p, hsa-miR-92b-3p, hsa-miR-93-3p, hsa-miR-93-5p, hsa-miR-939-5p, hsa-miR-940, hsa-miR-95-5p, hsa-miR-9500

microRNA set: cellular response to estrogen stimulus (GO:0071391)
